Curated Gene Ontology annotations of one organism
Evidence codes: IDA direct assay

choloylglycine hydrolase activity (molecular function, GO:0045302)
- bsh (Bile salt hydrolase/transferase): enables, IDA PMID:25470405

Organism: Bifidobacterium bifidum
